tRNA-4-demethylwyosine synthase activity
Saccharomyces cerevisiae S288C, Gene Ontology annotations

Catalysis of the reaction: pyruvate + S-adenosyl-L-methionine + N1-methylguanine37 in tRNAPhe = L-methionine + 5'-deoxyadenosine + carbon dioxide + H2O + 4-demethylwyosine37 in tRNAPhe.

Identifier: GO:0102521
Parent terms: is a oxo-acid-lyase activity; is a catalytic activity, acting on a tRNA
Aspect: molecular function
Evidence codes: IEA electronic annotation

Genes annotated directly (1):
- TYW1 (putative tRNA 4-demethylwyosine synthase): enables, IEA
